Organism: Gallus gallus
Source: miRDB v6.0
Method: targets predicted by MirTarget, scored from 50 to 100; a score above 80 is most likely real

Predicted targets, score 80 to 90 (34):
NRF1, IGF2BP2, PDE4B, KLF13, KDM7A, RNF7, SLC1A7, CCBE1, TPP2, HNF1B, ENC1, GRB2, FBXO8, SYNJ2BP, EPS15, PARD3, ZDHHC21, PARP9, MOSPD2, FAM169A, RASL12, TAF5L, TCP11X2, BCHE, ANKS6,
RIMBP2, VPS13A, RIC3, LARP4, PREPL, RAB39A, AMPD3, NCBP2, LRRTM1

Predicted targets, score 90 to 100 (9):
- SLC19A3 (solute carrier family 19 member 3)
- TMC2 (transmembrane channel like 2)
- ZNF385B (zinc finger protein 385B)
- MRPS6 (mitochondrial ribosomal protein S6)
- ROR1 (receptor tyrosine kinase like orphan receptor 1)
- TSNARE1 (t-SNARE domain containing 1)
- RHOA (ras homolog family member A)
- WWOX (WW domain containing oxidoreductase)
- KCNT2 (potassium sodium-activated channel subfamily T member 2)

Transcript models since retired from RefSeq, score 80 or more (19):
- XM_015295378
- XM_004942692
- XM_015286508
- XM_420402
- XM_004942813
- XM_015273242
- XM_015289558
- XM_015297803
- XM_015295376
- XM_015280105
- XM_015287202
- XM_015287200
- XM_420120
- XM_015291636
- XM_015287207
- XM_015289557
- XM_015290941
- XM_015273238
- XM_015290942

microRNA: gga-miR-216b
